protein geranylgeranyltransferase activity
Saccharomyces cerevisiae S288C, Gene Ontology annotations

Catalysis of the covalent addition of a geranylgeranyl (20-carbon isoprenoid) group via thioether linkages to a cysteine residue at or near the C terminus of a protein.

Identifier: GO:0004661
Synonyms: protein-cysteine geranylgeranyltransferase activity
Parent terms: is a protein prenyltransferase activity
Child terms with annotated genes: CAAX-protein geranylgeranyltransferase activity (2); Rab geranylgeranyltransferase activity (4); geranylgeranyltransferase type III activity (1)
Aspect: molecular function
Evidence codes: EXP inferred from experiment; IDA direct assay; IEA electronic annotation

Genes annotated directly (4):
- BET2 (Rab geranylgeranyltransferase BET2): enables, IEA
- BET4 (Rab geranylgeranyltransferase BET4): enables, IEA
- CDC43 (protein geranylgeranyltransferase type I subunit CDC43): enables, EXP PMID:1400380; EXP PMID:7639519; EXP PMID:9109664; IEA
- RAM2 (bifunctional protein farnesyltransferase/protein geranylgeranyltransferase): enables, EXP PMID:1400380; IDA PMID:2034682; EXP PMID:7639519; EXP PMID:9109664; 1 more

Further genes annotated to more specific terms (2):
ECM9 MRS6
